Organism: Mus musculus (genes given as human orthologs)
Source: Harmonizome dataset MPO Gene-Phenotype Associations
Set type: phenotype
Association: gene-phenotype associations from phenotyping studies of knockout mice
Measurement: association by various assays depending on phenotype

Genes (29):
NDP AIFM1 UCHL3 DNAJC5 CACNA2D4 LAMB2 RORB AIPL1 CABP4 ASIC3 TRIM2 DSCAML1 SAXO6 LARGE1 PRPH2 ATOH7 GJA10 TULP1 NPHP4 CRX MAP1B NR2E1 LRP5 RS1 RRAS2
CRB2 ERC2 CACNA1F ELOVL4

Set: abnormal retinal outer plexiform layer morphology
any structural anomaly of the retinal layer that is the site of synapses between the rods and cones (axons) and the horizontal and bipolar cells (dendrites) (Mammalian Phenotype Ontology, MP_0003732)
Link: http://www.informatics.jax.org/searches/Phat.cgi?id=MP:0003732
